microRNA set: Adenocarcinoma, Prostate
Species: Homo sapiens
Database: miEAA, HMDD precursor

microRNAs (7):
hsa-mir-126, hsa-mir-141, hsa-mir-154, hsa-mir-21, hsa-mir-221, hsa-mir-372, hsa-mir-96
